Organism: Macaca mulatta
Source: Gene Ontology annotations
Aspect: molecular function
Evidence codes: IBA biological aspect of ancestor; IEA electronic annotation

Genes annotated directly (8):
- ASTE1 (asteroid homolog 1): enables, IEA
- BIVM (basic, immunoglobulin-like variable motif containing): enables, IBA
- ERCC1: contributes to, IEA
- RBBP8: enables, IEA
- SETMAR (SET domain and mariner transposase fusion gene): enables, IBA; IEA
- DCLRE1C (DNA cross-link repair 1C): enables, IEA
- RAD50 (RAD50 double strand break repair protein): contributes to, IEA
- MRE11 (MRE11 homolog, double strand break repair nuclease): enables, IBA; IEA

Further genes annotated to more specific terms (3):
ERCC4, SND1, XRCC1

GO term: single-stranded DNA endonuclease activity
Catalysis of the hydrolysis of ester linkages within a single-stranded deoxyribonucleic acid molecule by creating internal breaks.
Identifier: GO:0000014
Synonyms: single-stranded DNA endodeoxyribonuclease activity
Parent terms: is a DNA endonuclease activity; is a hydrolase activity, acting on ester bonds
Child terms with annotated genes: 3' overhang single-stranded DNA endonuclease activity (5)
